# PD217954

Organism: Homo sapiens
Source: Probes & Drugs

Targets (6):
- MAPK1 (mitogen-activated protein kinase 1): biochemical pActivity 4.4
- NPSR1 (neuropeptide S receptor 1): biochemical pActivity 4.9
- ALDH1A1 (aldehyde dehydrogenase 1 family member A1): biochemical pActivity 5.2
- MCOLN3 (mucolipin TRP cation channel 3): cellular pActivity 5.68
- KMT2A (lysine methyltransferase 2A): biochemical pActivity 5.1
- MEN1 (menin 1): biochemical pActivity 5.1
